Organism: Homo sapiens
Source: Probes & Drugs

Targets (10):
- CYP2C9 (cytochrome P450 family 2 subfamily C member 9): biochemical pActivity 4.4
- CYP2C19 (cytochrome P450 family 2 subfamily C member 19): biochemical pActivity 4.8
- TMEM97 (transmembrane protein 97): biochemical pActivity 7.6
- MAPK1 (mitogen-activated protein kinase 1): biochemical pActivity 4.9
- CYP3A4 (cytochrome P450 family 3 subfamily A member 4): biochemical pActivity 5.1
- TSHR (thyroid stimulating hormone receptor): biochemical pActivity 5.1
- CYP1A2 (cytochrome P450 family 1 subfamily A member 2): biochemical pActivity 4.4
- SIGMAR1 (sigma receptor chaperone 1): biochemical pActivity 8.77
- DRD2 (dopamine receptor D2): biochemical pActivity 6.42
- CYP2D6 (cytochrome P450 family 2 subfamily D member 6 (gene/pseudogene)): biochemical pActivity 4.9

Compound: PD021943
